Organism: Danio rerio
Source: FishEnrichr library Phenotype GeneRIF
Set type: genes linked to the term through PubMed papers that mention both

Genes (9):
- msgn1 (mesogenin 1)
- myf5 (myogenic factor 5)
- ptk7b (protein tyrosine kinase 7b)
- fgf3 (fibroblast growth factor 3)
- zmiz2 (zinc finger, MIZ-type containing 2)
- bmp2b (bone morphogenetic protein 2b)
- tbx16 (T-box transcription factor 16)
- cyp26a1 (cytochrome P450 family 26 subfamily A member 1)
- cdx4 (caudal type homeobox 4)

Gene list: axial mesoderm structural organization
